# autistic disorder

Organism: Homo sapiens
Source: DISEASES (Jensen lab), experiments channel; confidence from 1 to 5

An autism spectrum disorder that is characterized by symptoms across all three symptom domains (communication, social, restricted repetitive interests and behaviors), delayed language development, and symptom onset prior to age 3 years.

Genes annotated directly: confidence 1, TIGA (15):
AMELY, AMPD1, CSDE1, DDX3Y, DENND2C, EIF1AY, KDM5D, MACROD2, NRAS, SIKE1, TBL1Y, TMSB4Y, TRIM33, USP9Y, UTY

Identifier: DOID:12849
Synonyms: autism; AUTISM WITH OR WITHOUT SEIZURES; autistic behavior; AUTISTIC DISORDER OF CHILDHOOD ONSET; autistic disorders; childhood autism
Parent terms: is a autism spectrum disorder
